Gene list: anterior commissure
Species: Danio rerio
Database: FishEnrichr library Phenotype GeneRIF Predicted zscore
Set type: genes predicted for the term from their co-expression with genes already linked to it

Genes (24):
- entpd5a (ectonucleoside triphosphate diphosphohydrolase 5a)
- slc6a5 (solute carrier family 6 member 5)
- col1a1b (collagen, type I, alpha 1b)
- fgfr2 (fibroblast growth factor receptor 2)
- lrp2a (low density lipoprotein receptor-related protein 2a)
- egf (epidermal growth factor)
- col11a2 (collagen, type XI, alpha 2)
- ihhb (Indian hedgehog signaling molecule b)
- sparc (secreted protein, acidic, cysteine-rich (osteonectin))
- scube1 (signal peptide, CUB domain, EGF-like 1)
- col4a6 (collagen, type IV, alpha 6)
- abcc6a (ATP binding cassette subfamily C member 6a)
- lgr4 (leucine rich repeat containing G protein-coupled receptor 4)
- ngs (notochord granular surface)
- col9a1b (collagen, type IX, alpha 1b)
- fgfr3 (fibroblast growth factor receptor 3)
- col1a2 (collagen, type I, alpha 2)
- mespbb (mesoderm posterior bb)
- ntn1b (netrin 1b)
- mgp (matrix Gla protein)
- rasl11b (RAS-like, family 11, member B)
- ccn2a (cellular communication network factor 2a)
- shhb (sonic hedgehog signaling molecule b)
- col2a1a (collagen, type II, alpha 1a)
